Paroxysmal Nocturnal Hemoglobinuria 1
Homo sapiens, Rat Genome Database disease ontology annotations

Identifier: DOID:9004285
Synonyms: PNH1
Parent terms: is a paroxysmal nocturnal hemoglobinuria
Evidence codes: IAGP association of genotype and phenotype

Genes annotated directly (2):
- PIGA (phosphatidylinositol glycan anchor biosynthesis class A): IAGP from ClinVar; IAGP from OMIM; IAGP from ClinVar PMID:24706016; 1 more
- PIGT (phosphatidylinositol glycan anchor biosynthesis class T): IAGP from ClinVar PMID:25741868
